Organism: Homo sapiens
Source: ChEA3 tissue library, skin
Content: genes co-expressed with the factor in samples of this tissue

Co-expressed genes (300):
SAA3P, RPL23AP95, KRT3, MTND6P22, RP11-22C11.1, RPSAP1, RPL23AP59, RPS15AP1, KRT12, RPSAP75, RP11-732A19.1, CEACAM7, RP11-692M12.5, KRT223P, DND1, RPL36AP26, RP11-8J23.1, MTND6P4, LYPD2, FAM110A, RP11-10G12.1, RP11-51L5.2, MTND6P3, CAPN12, KRT76,
RPL36AP39, AC104076.2, RPL12P19, RP11-96L14.7, ASCL2, RPL12P10, RPL10AP6, RP11-730A19.7, RP11-324J13.1, BAIAP3, HNRNPA3P4, FABP4, PIPSL, RPL23AP17, RPL36A-HNRNPH2, ANKRD19P, RP3-507I15.1, RP4-570O12.2, EIF2S2P2, RP11-364L4.1, NPBWR1, RPL13AP3, DDTL, HMGN1P37, PSCA,
BOLA2, CTD-2192J16.22, AP000281.1, CATSPERH, RPS15AP40, FSCN3, CLC, DGCR6, RPL12P2, CTC-479C5.12, MAL, KLHL32, AC010468.1, NTF4, MSMB, TUBBP5, RPL5P22, DMRTA2, RPL12P12, EIF2S2P5, AC004938.5, RP11-691N7.6, MTATP6P2, IFITM10, OR2A25,
RP11-543P15.1, RPS3AP43, MT-ND6, CMTM7, GALT, MXD3, CTB-25J19.1, PLD4, AC079776.4, PABPC3, SSX5, NDUFA1, EIF2S2P4, CCDC107, AC104978.1, FTH1P8, FABP9, AC079922.2, P2RY11, SMIM2, AC007192.4, MRPL20, RP11-542C16.2, BRICD5, LIPF,
VSIG2, BEGAIN, PAX6, AC010677.5, UPK1B, B3GNT4, NDUFS5, DKK4, PLAAT4, RPL14, RP11-820I16.2, RAD9A, CTC-260F20.3, ARG2, GS1-393G12.13, CAPN13, DLEC1, RP11-622O11.5, RPL21P5, LMOD3, UQCRQ, MUC20, ARPC5L, RP11-466H18.1, RPL23AP38,
KRTAP4-2, OR7E14P, RPS19P1, CCDC74BP1, HPCA, RPS24, UBQLN2, ERICH5, RP11-461G12.2, RPL10AP5, ZNF3, SNRPD1, DEXI, SLC12A8, HNRNPA3P6, ATG10, RP4-583P15.15, TMEM139, RP11-407N8.4, SMDT1, CTD-2207O23.10, RPL17-C18orf32, RP11-1099M24.7, C6orf136, NSUN5P2,
RPS3AP29, RPL12P1, RP11-255I10.1, SURF2, RP11-92K2.2, RRAGC, CHKB-CPT1B, COX5A, P2RX5-TAX1BP3, AC016739.2, MTCO1P2, LDLRAD2, TMEM92, FTH1P3, RP5-864K19.6, RP11-810P12.1, DALRD3, FAM25EP, RPL5P9, RP11-778J16.2, KRT222, RP11-435I10.4, OR4A19P, TREH, HEBP2,
ATP5MG, RP11-574K11.31, ACOT13, RPS3AP6, LCN2, SUPT4H1, CHRNE, CIDEB, MT1G, INSL4, RPL31P61, TM7SF2, GCC1, TAPBPL, UGT1A8, OR9A4, C1orf74, CTD-2061E19.1, HMGN5, NDUFC2, RP11-693N9.2, UQCR10, ACAD9, RPL7AP73, TREX2,
RP3-477M7.5, YBX1P2, RP11-324F21.1, TCP10L, TNFSF10, MRPS16, PHKG1, NDUFS6, DLX3, ATP5F1E, PDLIM4, TBC1D3I, CNTD1, XXBAC-BCX105D18.9, POLD4, RP11-45P15.2, MRPL51, IL18BP, RP11-429A20.2, PMFBP1, ING2, GDPD3, DUSP23, EME2, SNRNP35,
PTGDR2, RP11-277B15.1, RPL36AL, GTF2H5, NPY, P2RY2, RPS15AP25, DHRS7B, TMEM51, RP11-296A18.5, CLU, MARCHF9, SLIRP, EIF5AL1, QTGAL, ATP6V0E1, TTC9, SH2D7, CENPP, H2AJ, ZBTB7A, TMPRSS4, SNAP29, FABP12, FAM177B,
KIF9, RPL12P27, NEDD8-MDP1, AC022210.2, TM2D3, LTO1, RP11-315D16.2, SDCBP2, UBL5, CYP2C18, SLCO1A2, OTX1, MAP3K8, RNASEK-C17orf49, RP1-37E16.12, AC004453.8, PPT2-EGFL8, GTF2F2, RP11-54D18.4, RPS10, AURKAIP1, CTD-2287O16.1, MTND5P11, PLTP, ATP5MK,
CTC-550B14.1, MT1JP, MOGS, FRG1BP, RPS4XP2, KANK4, EPB41L1, EIF5B, LRRC75B, RP11-587D21.1, SLCO3A1, RP11-151H2.1, EMILIN3, RPL32P29, ASPG, C8orf82, UPF3AP3, TXNDC17, RPL12P14, SYNGR2, CFAP298, FOXH1, RPL31P11, CABP7, BLOC1S4

Transcription factor: DLX4 (distal-less homeobox 4)
